Compound: PD091271
Species: Homo sapiens
Database: Probes & Drugs

Targets (4):
- OPRD1 (opioid receptor delta 1): cellular pActivity 5.99
- OPRK1 (opioid receptor kappa 1): cellular pActivity 6.78
- OPRL1 (opioid related nociceptin receptor 1): cellular pActivity 8.67
- OPRM1 (opioid receptor mu 1): cellular pActivity 5.59
